Organism: Homo sapiens
Source: miEAA, NPInter precursor

microRNAs (3):
- hsa-mir-194-2
- hsa-mir-29c
- hsa-mir-6807

microRNA set: NAP1L1
